Organism: Homo sapiens
Source: miEAA, miRTarBase mature

microRNAs (5):
- hsa-let-7b-5p
- hsa-let-7e-5p
- hsa-miR-30a-5p
- hsa-miR-324-3p
- hsa-miR-484

microRNA set: SCYL1
